Synaptic term: regulation of presynaptic membrane potential
Species: Homo sapiens
Database: SynGO expert annotations, shown on human orthologs
Identifier: GO:0099505
Parent terms: under process in the presynapse
Child terms with annotated genes: ligand-gated ion channel activity involved in regulation of presynaptic membrane potential (24); voltage-gated ion channel activity involved in regulation of presynaptic membrane potential (17); G protein-coupled neurotransmitter receptor activity involved in regulation of presynaptic membrane potential (5); intracellular cAMP-activated cation channel activity involved in regulation of presynaptic membrane potential (1)

Genes annotated directly (3):
- CASR (calcium sensing receptor): (Intact tissue, Cultured neurons, Genetic transformation, Antagonist / agonist, Whole-cell patch clamp) PMID 19005071
- KCNJ9 (potassium inwardly rectifying channel subfamily J member 9): (Non-neuronal tissue, Over-expression, Antibody, Whole-cell patch clamp) PMID 10956667
- RIMBP2 (RIMS binding protein 2): (Intact tissue, Genetic transformation, Confocal, Whole-cell patch clamp) PMID 29967030

Further genes annotated to more specific terms (45):
GABRA2 KCNMB4 KCNJ11 GRIA1 GRIK5 HTR3A GRIK1 GRIN3B KCNJ8 GRIA4 KCNA2 KCNMA1 GABRB2 GABBR1 KCNJ6 KCNC4 KCNA1 KCNQ5 KCTD12 KCNC1 GRIN1 SCN1A GABRB1 SCN10A GRIK4
GABRR1 GRIA2 HCN1 SCN2A GLRA1 GRIN2D GABRA5 GRIK3 KCNA4 KCNC2 GRIK2 KCNJ3 GRIA3 KCTD16 GABRA1 GRIN2A KCNH1 KCTD8 GABRA3 GRIN2B
